GJA4 (Homo sapiens): relations recorded in curated interaction databases

GJA4 interacts with CD81 (IntAct/BioGRID) [PMID 32296183]; HNF4A (BIND) [PMID 14988562]; MAP1LC3B (BioGRID) [PMID 32272685]; MS4A13 (IntAct/BioGRID) [PMID 32296183]; OPRD1 (BioGRID) [PMID 23840749]; OPRK1 (IntAct/BioGRID) [PMID 23840749]; OPRM1 (IntAct/BioGRID) [PMID 23840749, 28298427]; SLC29A2 (IntAct/BioGRID) [PMID 32296183]; TMEM86B (IntAct/BioGRID) [PMID 32296183].